Set: FOXO1
Species: Homo sapiens
Database: Harmonizome dataset ChEA Transcription Factor Targets
Description: forkhead box O1. This gene belongs to the forkhead family of transcription factors which are characterized by a distinct forkhead domain. The specific function of this gene has not yet been determined; however, it may play a role in myogenic growth and differentiation. Translocation of this gene with PAX3 has been associated with alveolar rhabdomyosarcoma. [provided by RefSeq, Jul 2008] (NCBI Entrez Gene Database, 2308)
Link: http://www.ncbi.nlm.nih.gov/gene/2308
Set type: transcription factor
Association: target gene-transcription factor associations from low-throughput or high-throughput transcription factor functional studies
Measurement: association by data aggregation

Genes (326):
ABCG8, ABTB2, ACAA1, ACACA, ADAM24P, AFM, AGXT, AHCY, ALAS1, ALDH1L1, ALPK3, ALS2CL, AMDHD1, AMFR, ANKRD27, ANO10, APBA1, APOA5, ARHGAP5, ARPC2, ASAP3, ASPG, ATL2, ATOH8, ATP6V1A,
AZGP1, AZIN1, B3GALNT1, BAIAP2, BANP, BCL6, BLM, BPGM, BRAP, C10orf62, C17orf78, C1orf210, C1orf50, C8A, CABCOCO1, CCDC172, CCNF, CD28, CD300LG, CEBPA, CELA2A, CFAP20, CFAP77, CLN8, CNIH1,
CNPY3, CRCP, CTIF, CUEDC2, CYB5D1, CYCS, CYP17A1, CYP24A1, CYP2G1P, D2HGDH, DAGLA, DAND5, DEDD2, DGAT2, DGKG, DHCR7, DHRS9, DIO3OS, DIRAS1, DNAJC11, DNER, DPP9, DUSP14, DUSP16, DYRK1A,
EBF1, EDF1, EGFR, EIF1, EIF4EBP2, EIF4EBP3, ELF2, ELL, ELOVL5, ENHO, ENPP6, F10, FABP1, FIGLA, FLRT3, FNDC3A, FOXN3, FOXO3, GATA6, GCM1, GCSAM, GHR, GLT1D1, GNG7, GNMT,
GPD1L, GRAMD2B, GRHPR, GSE1, GTPBP4, GUCD1, H3-3B, HACL2, HDHD5, HEATR5A, HIVEP2, HTR3A, ID3, IFNGR2, IFNK, IGFBP1, IL12RB1, IL2RB, IREB2, IRF2BP2, ISY1, ITM2B, ITPA, KALRN, KHDRBS3,
KIAA1549, KIZ, KLF12, KLF15, KLF3, KLF9, KMT2B, KMT5A, LCMT1, LDHB, LEMD2, LENEP, LHX6, LIFR, LRSAM1, MAD1L1, MAFG, MAP1LC3B, MAP2K6, MAP3K20, MAST3, MAT1A, MED27, MET, METAP2,
METTL14, MGAT4B, MGLL, MIDN, MIR122, MIR23B, MIR410, MIR592, MRPL28, MX2, MYCN, MYL2, MYO1E, NAA20, NAGLU, NAMPT, NAV2, NCALD, NEIL2, NFIA, NMRAL1, NOTCH1, NPY, NR0B2, NR3C2,
NRN1, NRP2, NSMCE4A, NTSR2, OAF, OSBPL1A, OSER1, OSGIN1, OTUD4, PAFAH1B2, PBLD, PCDH1, PCGF3, PCK1, PCSK4, PDK4, PFN4, PHLDB1, PIGL, PIM3, PLCXD2, PLEKHG3, PLG, PLN, PLPP3,
POFUT3, POR, PPID, PPP1R3G, PPP3CC, PRKAB2, PTPN1, PTPN13, PTPRF, PXDC1, RAB20, RABGEF1, RAD9B, RAMAC, RANBP10, RASIP1, RASSF1, RASSF6, RBM34, RBM47, RBP1, RBPMS, RDH8, RETREG1, RETSAT,
RMI1, RMND5A, RNF135, RNF144B, RNF215, RNF39, RNPEPL1, RPL37A, RPS14, RREB1, RXRA, SARDH, SC5D, SCP2, SELENOP, SEMA4B, SERPINA5, SERPINA9, SGO1, SH2D4A, SH3YL1, SHB, SHLD1, SHROOM1, SIPA1L2,
SLAIN2, SLC22A14, SLC22A23, SLC25A33, SLC25A47, SLC29A1, SLC30A8, SLC37A1, SLC45A1, SLC4A3, SLC6A12, SLC8B1, SLX1B, SNORD103C, SNX10, SOCS2, SOX6, SPTBN2, SQSTM1, SRRM3, ST3GAL1, STAB2, STARD10, STAT5A, SUGCT,
SUSD1, TBC1D13, TBX3, TDRD7, TECR, TEKT5, TGFBR1, TGIF1, THADA, THRA, TMEM106B, TMEM140, TMEM184B, TMEM243, TNFRSF1B, TNS1, TNS4, TOB1, TOM1L2, TOMM40, TOX, TP53, TPPP2, TPST2, TRDMT1,
TRIB1, TSKU, TTC39C, TXN2, UGGT2, UNC119B, UNG, UOX, UQCC6, USHBP1, USP29, VAV2, VPS13B, VPS36, VPS41, WBP1L, WDR5, WDR81, WSB2, XBP1, ZBTB16, ZFAND4, ZFAND6, ZFP36L1, ZNF32,
ZNF395
